# Regulatory T(Treg) cell, Brain

Organism: Homo sapiens
Source: CellMarker 2.0
Tissue: Brain
Condition: normal

Marker genes (13):
- CD244 (CD244 molecule): experiment (PMID 32205878)
- CECAM4: experiment (PMID 32205878)
- CTLA4 (cytotoxic T-lymphocyte associated protein 4): experiment (PMID 32205878)
- ENC1 (ectodermal-neural cortex 1): experiment (PMID 32205878)
- FOXP3 (forkhead box P3): experiment (PMID 32205878)
- HAVCR2 (hepatitis A virus cellular receptor 2): experiment (PMID 32205878)
- IKZF2 (IKAROS family zinc finger 2): experiment (PMID 32205878)
- LAG3 (lymphocyte activating 3): experiment (PMID 32205878)
- NKG7 (natural killer cell granule protein 7): experiment (PMID 32205878)
- NT5A: experiment (PMID 32205878)
- PDCD1 (programmed cell death 1): experiment (PMID 32205878)
- TIGIT (T cell immunoreceptor with Ig and ITIM domains): experiment (PMID 32205878)
- UTS2 (urotensin 2): experiment (PMID 32205878)

Cell Ontology: CL:0000815
Papers: A molecular network regulating the proinflammatory phenotype of human memory T lymphocytes. Nature immunology 2020 (PMID 32205878)
